Organism: Homo sapiens
Source: Harmonizome dataset GeneRIF Biological Term Annotations
Set type: biological term
Association: gene-biological term associations from literature-supported statements describing functions of genes
Measurement: association by literature curation

Genes (8):
H2AC20, ANK2, GAGE12I, ORC1, H2BC21, STRN, H3C14, CNEP1R1

Set: metazoan
